Transcription factor: PAX9 (paired box 9)
Species: Homo sapiens
Database: TFLink, small-scale evidence

Targets (2):
- KDM5B (lysine demethylase 5B): inferred by curator [TRED]; PMID 17202159
- WNT4 (Wnt family member 4): inferred by curator [ORegAnno]; PMID 25270402, 26578589
